GO term: positive regulation of cyclase activity
Species: Homo sapiens
Database: Gene Ontology annotations
Description: Any process that activates or increases the activity of a cyclase.
Identifier: GO:0031281
Synonyms: up regulation of cyclase activity; up-regulation of cyclase activity; upregulation of cyclase activity
Parent terms: is a positive regulation of catalytic activity
Child terms with annotated genes: positive regulation of guanylate cyclase activity (1); positive regulation of adenylate cyclase activity (20)
Aspect: biological process
Evidence codes: IMP mutant phenotype

Genes annotated directly (3):
- MAPK8 (mitogen-activated protein kinase 8): involved in, IMP PMID:22027397
- MAPK3 (mitogen-activated protein kinase 3): involved in, IMP PMID:22027397
- MAPK14 (mitogen-activated protein kinase 14): involved in, IMP PMID:22027397

Further genes annotated to more specific terms (21):
- ACR (acrosin)
- ADCYAP1 (adenylate cyclase activating polypeptide 1)
- ADORA2B (adenosine A2b receptor)
- ADORA3 (adenosine A3 receptor)
- AVPR2 (arginine vasopressin receptor 2)
- CACNA1C (calcium voltage-gated channel subunit alpha1 C)
- CACNA1D (calcium voltage-gated channel subunit alpha1 D)
- CALCA (calcitonin related polypeptide alpha)
- CAP1 (cyclase associated actin cytoskeleton regulatory protein 1)
- CAP2 (cyclase associated actin cytoskeleton regulatory protein 2)
- CRHR1 (corticotropin releasing hormone receptor 1)
- DRD5 (dopamine receptor D5)
- EDNRA (endothelin receptor type A)
- GIPR (gastric inhibitory polypeptide receptor)
- GLP1R (glucagon like peptide 1 receptor)
- GNAS (GNAS complex locus)
- GUCA1A (guanylate cyclase activator 1A)
- ORAI1 (ORAI calcium release-activated calcium modulator 1)
- P2RY11 (purinergic receptor P2Y11)
- STIM1 (stromal interaction molecule 1)
- TMIGD3 (transmembrane and immunoglobulin domain containing 3)
